Organism: Homo sapiens
Source: ChEA3 tissue library, urinary
Content: genes co-expressed with the factor in samples of this tissue

Co-expressed genes (300):
ARMC5 TEPSIN CIC TNRC18 PRR12 CRAMP1 LZTS2 BAHD1 FBRSL1 CAPN15 DOT1L SSPOP SIX5 BAHCC1 SGSM2 ZNF219 ABHD17A CROCC GIGYF1 ZSWIM9 PICK1 ZNF865 SCAF1 MAP3K10 WDR24
PKD1 SKOR1 KMT2B REXO1 ZFTA NCKAP5L RFX1 PAK4 DENND6B GRAMD1A ARHGAP39 EBF4 ZNF710 ZNF787 SIN3B ZFPM1 SPPL2B FAM53B TAF1C NUMA1 TEN1-CDK3 CAPN10 WIZ PACS2 CBARP
ZNF579 DRD4 CRTC1 VPS9D1 PEX6 SCRIB RP11-274B21.3 ADGRL1 TSC22D4 RAB40C FBXL19 ULK1 PLEKHM2 TP53I13 ZFP41 PPP1R12C TYK2 ZNF444 FASTK INPPL1 CC2D1A ZBTB46 ZBTB45 BRAT1 NR2F6
TMEM259 ZBTB17 SSBP4 ADAMTS13 TMEM240 RNF166 TSC2 FIZ1 ANO8 VPS51 EML3 USP20 CACNA1H BICRA MAP2K7 HGS SBF1 KLC2 CTC-281F24.5 MLLT1 GPSM1 TMEM200C GRIN3B HEXD IRF2BP1
PHRF1 NEURL4 MEX3D SKI CROCCP2 BRF1 DUSP8 BTBD2 ACAP3 LRCH4 MAPK8IP3 SH2B1 ANKRD11 MBD3 RPL13AP25 PCED1A RP11-958N24.1 LEMD2 AKAP17A MED25 CDK3 SAMD1 CSNK1G2 LMF1 MTA1
E4F1 MAP1S ZNF133 SH2B2 CPSF1 FAM171A2 APC2 P2RY11 ZNRF1 ZNF517 ATG2A STK11 IFT140 SGSM3 TCF3 INTS1 EDC4 CEP170B TMEM94 MEGF8 PPP1R3F SNRNP70 FBXO31 DYRK1B PKD1P1
TESK1 NLGN2 ZDHHC8 KDM4B FOXD1 CLASRP PKD1P6 CASKIN1 ABCA2 FBRS NOP53 ADCY6 REPIN1 ZNF205 NISCH RP11-274B21.12 CAMSAP3 WDTC1 AGAP6 ZNF282 SPRN AGAP4 LMTK1 SAMD11 MYO15B
KCTD13 PTOV1 EHMT2 MAN2A2 YY1 AJM1 MAFK PPP2R3B ZC3H4 CEP131 DMPK C1orf159 YJU2B CICP14 ZNF516 ARHGDIA MIB2 EXD3 RHPN1 LMNTD2 PPP2R2D AXIN1 GFER GET4 TBKBP1
NBPF25P SETD1B TNK2 WDR6 HOXA11 GLI4 LENG8 SPSB3 PITPNM1 TCAP WDR81 JRK PPP1R9B PNKP LRP3 ISYNA1 UCKL1 MAMDC4 AC138969.4 WASH2P XAB2 SHC2 RHOT2 OGFOD2 CHERP
C2CD4C GSE1 ATXN7L3 MIGA2 CTU1 AKAP8L ERF KAT2A ARHGAP33 KATNIP CSPG4P10 FZR1 RFNG D2HGDH GPR162 HDAC10 PPP1R26 DNASE1L2 INTS15 NPIPA1 RP11-2C24.5 SLC25A29 CLCN7 KCTD15 DVL1
OBSL1 RP13-608F4.5 RBM10 TAF6L STRN4 RP11-574K11.31 ATG4B ZNF512B SRF TPRN CDK10 RAI1 TSNARE1 SYMPK PROB1 PIP5K1C GJC2 LTBP3 PPP1R16A HNRNPCP6 ELL ZNF574 POLRMT ZSWIM8 DCAF15
CYP2D6 NUTM2D TSPOAP1 FAM193B RP11-1212A22.4 CCAR2 MAPK8IP1 COG7 DMWD NTN3 MAPK15 ATP13A1 LMTK2 SCNN1D ATN1 SBNO2 HOXB4 GAK SULT1A3 DENND4B ZSWIM4 THBS3 FHIP2B TRIOBP RP11-106M3.2

Transcription factor: ZNF316 (zinc finger protein 316)
